increased prostaglandin level
Mus musculus, Mouse Genome Informatics, Mammalian Phenotype annotations of single-gene genotypes

increase in the amount in the body of any of a class of mediators with effects of vasodilation, vasoconstriction, and smooth muscle stimulation

Identifier: MP:0009814
Parent terms: is a abnormal prostaglandin level

Genes whose perturbation gives this phenotype (13):
- Acsl4 (acyl-CoA synthetase long-chain family member 4): Acsl4<tm1Tty>/Acsl4<+> PMID:11409893
- Alox5 (arachidonate 5-lipoxygenase): Alox5<tm1Bhk>/Alox5<tm1Bhk> PMID:7809134
- Alox5ap (arachidonate 5-lipoxygenase activating protein): Alox5ap<tm1Bhk>/Alox5ap<tm1Bhk> PMID:9091580
- Apc (APC, WNT signaling pathway regulator): Apc<Min>/Apc<+> PMID:12941845
- Apoe (apolipoprotein E): Apoe<tm1Unc>/Apoe<tm1Unc> PMID:17242161
- Dusp1 (dual specificity phosphatase 1): Dusp1<tm1Lex>/Dusp1<tm1Lex> PMID:16424221
- Fads1 (fatty acid desaturase 1): Fads1<Gt(IST11525H2)Tigm>/Fads1<Gt(IST11525H2)Tigm> PMID:22534642; Fads1<Gt(IST11525H2)Tigm>/Fads1<+> PMID:22534642
- Hpgd (hydroxyprostaglandin dehydrogenase 15 (NAD)): Hpgd<tm1Bhk>/Hpgd<tm1Bhk> PMID:11821873; Hpgd<tm1Ljm>/Hpgd<tm1Ljm> PMID:17872381
- Mmp9 (matrix metallopeptidase 9): Mmp9<tm1Arnd>/Mmp9<tm1Arnd> PMID:16684893
- Ptgis (prostaglandin I2 (prostacyclin) synthase): Ptgis<tm1Tada>/Ptgis<tm1Tada> PMID:12403673
- Ptgs1 (prostaglandin-endoperoxide synthase 1): Ptgs1<tm1Unc>/Ptgs1<+> PMID:11444591
- Ptgs2 (prostaglandin-endoperoxide synthase 2): Ptgs2<tm1Unc>/Ptgs2<+> PMID:11444591
- Xpa (xeroderma pigmentosum, complementation group A): Xpa<tm1Tnka>/Xpa<tm1Tnka> PMID:10651981
